GO term: negative regulation of extracellular matrix organization
Species: Sus scrofa
Database: Gene Ontology annotations
Description: Any process that stops, prevents or reduces the frequency, rate or extent of extracellular matrix organization.
Identifier: GO:1903054
Synonyms: down regulation of extracellular matrix organisation; down regulation of extracellular matrix organization; down-regulation of extracellular matrix organisation; down-regulation of extracellular matrix organization; downregulation of extracellular matrix organisation; downregulation of extracellular matrix organization
Parent terms: is a negative regulation of cellular component organization; is a regulation of extracellular matrix organization
Regulates: negatively regulates extracellular matrix organization
Child terms with annotated genes: negative regulation of extracellular matrix constituent secretion (4); negative regulation of extracellular matrix disassembly (4); negative regulation of extracellular matrix assembly (1); negative regulation of collagen fibril organization (2)
Aspect: biological process
Evidence codes: IEA electronic annotation

Genes annotated directly (1):
- FAP (fibroblast activation protein alpha): involved in, IEA

Further genes annotated to more specific terms (10):
- TGFBR3 (transforming growth factor beta receptor 3)
- DPP4 (dipeptidyl peptidase 4)
- EMILIN1 (elastin microfibril interfacer 1)
- TNFRSF1B (TNF receptor superfamily member 1B)
- TNFRSF1A (TNF receptor superfamily member 1A)
- RECK (reversion inducing cysteine rich protein with kazal motifs)
- ADTRP (androgen dependent TFPI regulating protein)
- GDPD2 (glycerophosphodiester phosphodiesterase domain containing 2)
- NOTCH1 (notch receptor 1)
- CHADL (chondroadherin like)
